Gene list: BLOOD AND TOENAIL SELENIUM LEVELS
Species: Homo sapiens
Database: Enrichr library GWAS Catalog 2025
Set type: genes mapped to variants associated with a trait
Resource: https://www.ebi.ac.uk/gwas

Genes (11):
- PKNOX1 (PBX/knotted 1 homeobox 1)
- DMGDH (dimethylglycine dehydrogenase)
- BHMT (betaine--homocysteine S-methyltransferase)
- WDR4 (WDR4 tRNA N7-guanosine methyltransferase non-catalytic subunit)
- LHFPL2 (LHFPL tetraspan subfamily member 2)
- ARSB (arylsulfatase B)
- BHMT2 (betaine--homocysteine S-methyltransferase 2)
- CBS (cystathionine beta-synthase)
- JMY (junction mediating and regulatory protein, p53 cofactor)
- U2AF1 (U2 small nuclear RNA auxiliary factor 1)
- HOMER1 (homer scaffold protein 1)
